Transcription factor: NKX6-3 (NK6 homeobox 3)
Species: Homo sapiens
Database: ChEA3 tissue library, prostate
Content: genes co-expressed with the factor in samples of this tissue

Co-expressed genes (300):
AC010731.6, RP11-541E12.1, CFAP144P2, AC093166.1, RP11-148O7.2, TRBJ2-3, TRBV7-7, DEFT1P, AC100821.1, MTCO1P5, TRGJP1, AC013429.4, RP11-492M19.3, IGKV2D-30, RP11-87N24.1, MTCO1P29, YR211F11.2, CLPSL1, RP11-12N13.1, RP11-359H3.1, RP11-790J24.2, KB-1073A2.1, MAPRE1P3, RP5-1003J2.4, TRGVA,
OR6K5P, PRL, RPL7L1P8, CTD-2290C23.1, RP11-274B21.5, CTD-2182N23.1, HTR3C, BOLA2P3, TERF1P5, RP1-153P14.3, RP11-132M7.2, GYPB, CTD-2278B20.1, OR2A5, RP11-578O24.2, MRPL9P1, RP3-329A5.1, TUBB3P1, RP13-347D8.7, RP1-66H9.1, AC083822.2, CICP10, AC024162.2, SPCS2P3, BOLA3P4,
MTCO1P8, EIF4BP4, MTND4P8, AC005237.2, PHKG1P2, RP11-43P8.2, RP11-311H10.7, TRBV7-8, RP11-208G20.3, RP5-1047A19.6, RP11-552E4.3, AC093084.1, KRT8P30, POM121L4P, HTR1E, IGKV5-2, RP11-241J12.1, TRPC7, RP11-350G8.4, LYPD2, SLC6A18, CTC-451A6.5, RP11-458I4.2, RPSAP43, RP4-778K6.1,
RP11-53M11.5, AC072052.7, DEFA1, RPS3AP14, TRH, RP11-485M7.1, HMGB1P17, RP11-62G11.1, RP11-220I1.4, HCRTR2, ARL4AP2, OR7E100P, RP11-1396O13.1, DNAJC19P8, CTA-313A17.5, RP11-357G3.2, NDUFB4P1, TRGVB, RP11-674E16.1, RP3-382I10.3, FAUP2, KLF4P1, HMGN2P24, EPO, RPS23P9,
C2orf78, CTB-152G17.5, SPACDR, MRPL42P2, HNRNPA1P22, AC125634.1, AC004840.8, RP11-678D18.1, RP11-402L5.2, AC008264.4, RP11-802O23.4, RPL36AP29, OR7E154P, RP11-392O18.2, ENPP7P11, ANKRD66, RP11-346C16.1, LAGE3P1, RP11-12D24.6, GPR20, NEUROG2, RP11-193I22.2, RBM22P4, RPL23AP84, IGKV1D-12,
RP3-340B19.2, RPS14P4, IGKV3D-11, RP11-480N24.4, RP11-346C16.2, IGKV2-38, RP3-418A9.3, RPS26P21, RPL12P25, LVRN, PPP1R2B, RP4-744I24.4, HOXA10-HOXA9, RP11-374M1.11, RP11-588L15.1, PGM5P4, RP5-933K21.2, AL772307.1, RP5-966M1.5, PDLIM1P4, RP11-71H17.1, CCT7P1, CA1, RIPPLY2, RP11-265B8.5,
AL121657.4, OR2S1P, OR2A13P, RP11-333E13.2, RP11-17P16.2, AC023271.1, RP11-20L24.1, RP1-97D16.1, RP11-432B6.1, ZBTB8OSP1, RP11-12A2.1, LTO1P1, PKMP3, RP11-577H5.1, RP11-537I16.2, RP11-501M7.1, RPL29P11, BRAFP1, KCNK17, RP11-651P23.2, DEFA4, CTC-756D1.1, AC104057.1, SLC10A5P1, GTF2A1L,
RP11-405L18.4, SPACA3, SEPTIN14P2, OR1F12P, RP11-46B11.2, CAMP, GTF2IP23, DLX5, RP11-446H18.1, CRYGN, AF186192.5, RP11-648L3.1, SHISAL2B, UNC93A, OR13J1, AC096579.13, KRT8P31, RP13-580B18.1, TMEM270, CTD-2339M3.1, HRCT1, MEP1A, RP11-592P9.3, DEFA3, TRGV6,
PURG, CNTNAP3P5, KCNMB3P1, RP5-874C20.7, RP11-277I20.3, RP11-974F13.1, SLURP1, FBLL1, FGF17, CTB-2L9.1, TUBB4BP2, AC108479.2, TEX44, RP3-395C13.1, TIMD4, AC017035.2, PRDX1P1, PRR18, DLX6, AC009014.3, CRIP3, AC010468.1, RP11-475I24.1, CIMIP2B, RP11-379K17.9,
AC132008.1, PCDHB17P, WDR86, AC004945.1, ZNF602P, RPS24P6, PNOC, AC012512.1, SVOPL, RPL23AP25, RP11-458F8.1, HEY2, MDH1B, SIT1, RPSAP29, MTND3P25, TPT1P5, COL1A2, BNIP3P42, RPS20P4, RP11-367G18.2, AC006033.22, OR6R1P, DEFA1B, RP11-467H10.1,
RP11-365F18.1, FRMD1, ENPP7P14, NAT16, RP11-12A20.10, MTCO3P9, RP4-595K12.1, RPL12P44, ALG1L3P, CRIPTOP6, SSXP10, MDGA1, RPS10P14, AC009237.2, CCDC152, CRYZP1, RP1-13D10.2, SNRPCP3, RP11-163E9.1, OR2B6, TRIM50, AC007679.4, AGXT2, LARP1P1, RP11-144O23.22,
ZMAT4, RPSAP47, PRRT4, RP11-395C3.1, RBAK-RBAKDN, FOSL1P1, RPSAP9, DRD1, RPL23AP97, CYP4F60P, UGT3A2, HNRNPA1P61, PABPC1P1, PGAM1P6, MICD, RP11-792A8.3, RP11-576N17.3, SLC6A7, CIB4, SOX17, SUGCT, TRBV28, PCDHGA3, GLYATL3, DEFA8P
